Organism: Homo sapiens
Source: Probes & Drugs

Targets (12):
- YES1 (YES proto-oncogene 1, Src family tyrosine kinase): biochemical pActivity 7.36
- LCK (LCK proto-oncogene, Src family tyrosine kinase): biochemical pActivity 7.16
- HCK (HCK proto-oncogene, Src family tyrosine kinase): biochemical pActivity 7.66
- LYN (LYN proto-oncogene, Src family tyrosine kinase): biochemical pActivity 7.43
- ABL1 (ABL proto-oncogene 1, non-receptor tyrosine kinase): biochemical pActivity 7.32
- SRC (SRC proto-oncogene, non-receptor tyrosine kinase): biochemical pActivity 7.4
- FYN (FYN proto-oncogene, Src family tyrosine kinase): biochemical pActivity 6.88
- BRAF (B-Raf proto-oncogene, serine/threonine kinase): biochemical pActivity 8.0
- BCR (BCR activator of RhoGEF and GTPase): cellular pActivity 9.57
- PDGFRA (platelet derived growth factor receptor alpha): biochemical pActivity 7.3
- EGFR (epidermal growth factor receptor): biochemical pActivity 7.38
- FRK (fyn related Src family tyrosine kinase): biochemical pActivity 7.21

Compound: CAY10717
